Disease: choline deficiency disease
Species: Rattus norvegicus
Database: Rat Genome Database disease ontology annotations
Description: A nutritional deficiency disease that is characterized by deficiency of choline, which has been associated with development of fatty liver, and possibly has material basis in inadequate intake and exacerbated by a genetic predisposition.
Identifier: DOID:8456
Synonyms: choline deficiencies; choline deficiency
Parent terms: is a Vitamin B Deficiency
Evidence codes: IDA direct assay; IEP expression pattern

Genes annotated directly (3):
- Dnmt1 (DNA methyltransferase 1): IDA PMID:17724018; IEP PMID:17724018
- Dnmt3l (DNA methyltransferase 3 like): IEP PMID:17724018
- Mbd2 (methyl-CpG binding domain protein 2): IDA PMID:17724018; IEP PMID:17724018
